Organism: Schizosaccharomyces pombe
Source: Gene Ontology annotations
Aspect: biological process
Evidence codes: IBA biological aspect of ancestor

Genes annotated directly (1):
- pga3 (GPI-phospholipase A2 activity regulator): involved in, IBA

Further genes annotated to more specific terms (29):
arv1 cwh43 dpm3 gaa1 gab1 gpi1 gpi10 gpi12 gpi13 gpi14 gpi15 gpi16 gpi17 gpi18 gpi2 gpi3 gpi7 gpi8 gup1 gwt1 its8 mug84 pbn1 pga1 smp3
SPOM_SPAC227.19C SPOM_SPAC630.12 SPOM_SPCC1450.15 ted1

GO term: GPI anchored protein biosynthesis
Any process leading to the post-translational modification of a protein with a GPI anchor to achieve full functional capacity of the protein.
Identifier: GO:0180046
Parent terms: is a protein maturation
Child terms with annotated genes: GPI anchor biosynthetic process (30); attachment of GPI anchor to protein (5)
